Merkel Cell Polyomavirus Infection
Homo sapiens, DisGeNET, all sources

UMLS: C2698045
Class: Disease or Syndrome

Score below 0.1, mostly text-mined (11):
- EGFR (epidermal growth factor receptor)
- IL1A (interleukin 1 alpha)
- IL1B (interleukin 1 beta)
- TP53 (tumor protein p53)
- EIF4EBP1 (eukaryotic translation initiation factor 4E binding protein 1)
- KIT (KIT proto-oncogene, receptor tyrosine kinase)
- SHH (sonic hedgehog signaling molecule)
- TCHH (trichohyalin)
- RASSF1 (Ras association domain family member 1)
- CPVL (carboxypeptidase vitellogenic like)
- VHLL (VHL like)
